Organism: Homo sapiens
Source: miEAA, miRWalk Pathways mature

microRNAs (72):
hsa-let-7a-5p, hsa-let-7b-5p, hsa-miR-103a-3p, hsa-miR-106b-5p, hsa-miR-10a-5p, hsa-miR-122-5p, hsa-miR-124-3p, hsa-miR-125a-5p, hsa-miR-125b-5p, hsa-miR-128-3p, hsa-miR-1296-5p, hsa-miR-130b-3p, hsa-miR-130b-5p, hsa-miR-135a-5p, hsa-miR-140-3p, hsa-miR-141-3p, hsa-miR-145-5p, hsa-miR-146a-5p, hsa-miR-155-5p, hsa-miR-15a-5p, hsa-miR-15b-5p, hsa-miR-16-5p, hsa-miR-17-5p, hsa-miR-181a-5p, hsa-miR-181b-5p,
hsa-miR-183-5p, hsa-miR-192-5p, hsa-miR-193b-3p, hsa-miR-194-5p, hsa-miR-195-5p, hsa-miR-196a-5p, hsa-miR-199a-3p, hsa-miR-19b-3p, hsa-miR-200a-3p, hsa-miR-203a-3p, hsa-miR-20a-5p, hsa-miR-21-5p, hsa-miR-214-3p, hsa-miR-215-5p, hsa-miR-218-5p, hsa-miR-23a-3p, hsa-miR-23b-3p, hsa-miR-24-3p, hsa-miR-26b-5p, hsa-miR-27b-3p, hsa-miR-28-5p, hsa-miR-29b-3p, hsa-miR-30a-5p, hsa-miR-30c-5p, hsa-miR-320a-3p,
hsa-miR-320b, hsa-miR-324-5p, hsa-miR-335-5p, hsa-miR-33a-5p, hsa-miR-34a-5p, hsa-miR-375-3p, hsa-miR-409-3p, hsa-miR-421, hsa-miR-423-3p, hsa-miR-424-5p, hsa-miR-483-5p, hsa-miR-489-3p, hsa-miR-615-3p, hsa-miR-7-5p, hsa-miR-766-3p, hsa-miR-769-5p, hsa-miR-877-5p, hsa-miR-9-5p, hsa-miR-92a-3p, hsa-miR-92b-3p, hsa-miR-93-5p, hsa-miR-98-5p

microRNA set: P00035 Interferon gamma signaling pathway
